Organism: Candida albicans SC5314
Source: Gene Ontology annotations
Aspect: molecular function
Evidence codes: IBA biological aspect of ancestor

Genes annotated directly (1):
- CAALFM_C206120CA (putative polyadenylation protein): enables, IBA

GO term: cyclin binding
Binding to cyclins, proteins whose levels in a cell varies markedly during the cell cycle, rising steadily until mitosis, then falling abruptly to zero. As cyclins reach a threshold level, they are thought to drive cells into G2 phase and thus to mitosis.
Identifier: GO:0030332
Parent terms: is a protein binding
